Organism: Caenorhabditis elegans
Source: WormEnrichr library GO Molecular Function GeneRIF
Set type: genes linked to the term through PubMed papers that mention both

Genes (29):
- cdc-48.1 (Transitional endoplasmic reticulum ATPase homolog 1)
- ced-10 (Ras-related protein ced-10)
- drn-1 (GTP-binding protein drn-1)
- egl-30 (Guanine nucleotide-binding protein subunit alpha)
- eor-1 (C2H2-type domain-containing protein;Zinc finger protein)
- eor-2 (EOR-2)
- eps-8 (SAM domain-containing protein;SH3 domain-containing protein)
- goa-1 (Guanine nucleotide-binding protein G(o) subunit alpha)
- gpc-1 (Guanine nucleotide-binding protein subunit gamma)
- ksr-1 (Kinase suppressor of Ras A)
- larp-1 (La-related protein 1)
- let-23 (Receptor tyrosine-protein kinase let-23;receptor protein-tyrosine kinase)
- let-60 (Ras protein let-60)
- lin-1 (ETS domain-containing protein)
- lin-45 (Raf homolog serine/threonine-protein kinase)
- puf-8 (PUM-HD domain-containing protein)
- rab-39 (Ras-related protein rab-39)
- rab-5 (small monomeric GTPase)
- rab-7 (Ras-related protein Rab-7a)
- ral-1 (small monomeric GTPase)
- rap-1 (Ras-related protein Rap-1)
- rheb-1 (GTP-binding protein Rheb homolog 1)
- rin-1 (Protein kinase domain-containing protein;Protein sprint;Rab-GAP TBC domain-containing protein;SH2 domain-containing protein;TLDc domain-containing protein;VPS9 domain-containing protein)
- rme-6 (Receptor-mediated endocytosis protein 6)
- rsf-1 (Ras association domain-containing protein 1 homolog)
- sar-1 (Small COPII coat GTPase SAR1)
- unc-14 (RUN domain-containing protein)
- unc-5 (Netrin receptor unc-5)
- unc-51 (Serine/threonine-protein kinase unc-51)

Gene set: Ras GTPase binding (GO:0017016)
